microRNA set: YWHAZ
Species: Homo sapiens
Database: miEAA, miRTarBase mature

microRNAs (211):
hsa-miR-22-3p hsa-miR-3973 hsa-miR-4480 hsa-let-7i-5p hsa-miR-4693-5p hsa-miR-548p hsa-miR-4323 hsa-miR-7106-5p hsa-miR-548aa hsa-miR-6834-5p hsa-miR-548d-3p hsa-miR-5703 hsa-miR-1277-5p hsa-miR-1910-3p hsa-miR-548ah-5p hsa-miR-6873-5p hsa-miR-4658 hsa-miR-1265 hsa-miR-548h-3p hsa-miR-1252-3p hsa-miR-766-5p hsa-miR-374c-3p hsa-miR-526b-3p hsa-miR-92a-2-5p hsa-miR-30b-3p
hsa-miR-6779-5p hsa-miR-3659 hsa-miR-4650-3p hsa-miR-493-3p hsa-miR-6770-5p hsa-miR-7977 hsa-miR-548t-5p hsa-miR-5693 hsa-miR-5187-5p hsa-miR-6893-5p hsa-miR-149-3p hsa-miR-548k hsa-miR-20b-5p hsa-miR-6130 hsa-miR-765 hsa-miR-8062 hsa-miR-3150a-3p hsa-miR-93-5p hsa-miR-4537 hsa-miR-4784 hsa-miR-574-5p hsa-miR-320a-3p hsa-miR-4728-5p hsa-miR-490-5p hsa-miR-4796-3p
hsa-miR-8054 hsa-miR-1827 hsa-miR-3915 hsa-miR-491-5p hsa-miR-6079 hsa-let-7d-5p hsa-miR-548av-5p hsa-let-7f-5p hsa-miR-134-3p hsa-miR-1233-5p hsa-miR-939-5p hsa-miR-24-3p hsa-miR-522-3p hsa-miR-3189-5p hsa-miR-216a-3p hsa-miR-671-5p hsa-miR-3928-3p hsa-miR-3126-5p hsa-let-7g-5p hsa-miR-6127 hsa-miR-6744-5p hsa-miR-1294 hsa-miR-155-5p hsa-miR-1343-5p hsa-miR-3175
hsa-miR-548ac hsa-miR-4648 hsa-miR-6875-5p hsa-miR-6766-5p hsa-miR-877-3p hsa-miR-1276 hsa-miR-6808-5p hsa-miR-5584-5p hsa-miR-4510 hsa-miR-1225-5p hsa-miR-3163 hsa-miR-6883-5p hsa-miR-6516-5p hsa-miR-654-5p hsa-miR-6778-5p hsa-miR-335-3p hsa-let-7e-5p hsa-miR-3689c hsa-miR-6763-5p hsa-miR-20a-5p hsa-miR-340-3p hsa-miR-5582-3p hsa-miR-6083 hsa-miR-30d-3p hsa-miR-4649-3p
hsa-miR-6077 hsa-miR-6068 hsa-miR-17-5p hsa-miR-3689b-3p hsa-miR-511-3p hsa-miR-6753-5p hsa-miR-590-3p hsa-miR-22-5p hsa-miR-193b-3p hsa-miR-7114-5p hsa-miR-4737 hsa-miR-6823-5p hsa-miR-6499-3p hsa-miR-6780a-5p hsa-miR-4284 hsa-miR-661 hsa-miR-5692a hsa-miR-4769-5p hsa-miR-3121-3p hsa-miR-4434 hsa-miR-615-3p hsa-miR-2681-5p hsa-miR-548bb-3p hsa-miR-6785-5p hsa-miR-381-5p
hsa-miR-4500 hsa-miR-34b-3p hsa-miR-410-3p hsa-miR-4458 hsa-miR-4722-5p hsa-miR-224-3p hsa-miR-6728-5p hsa-miR-17-3p hsa-miR-892a hsa-miR-3192-5p hsa-miR-548ap-3p hsa-miR-3609 hsa-miR-3943 hsa-miR-128-3p hsa-miR-1278 hsa-miR-3606-3p hsa-miR-3689a-3p hsa-miR-607 hsa-miR-2681-3p hsa-miR-558 hsa-miR-1229-3p hsa-miR-3681-3p hsa-miR-6133 hsa-miR-5011-5p hsa-miR-545-5p
hsa-miR-2392 hsa-miR-6825-5p hsa-miR-190a-3p hsa-miR-1-3p hsa-miR-3157-5p hsa-miR-548az-5p hsa-let-7a-5p hsa-miR-455-3p hsa-miR-601 hsa-miR-944 hsa-miR-98-5p hsa-miR-3662 hsa-miR-6758-5p hsa-miR-4516 hsa-miR-27b-5p hsa-miR-1255b-5p hsa-miR-106b-5p hsa-let-7c-5p hsa-miR-27a-3p hsa-miR-548z hsa-miR-548o-3p hsa-let-7b-5p hsa-miR-423-5p hsa-miR-6769b-5p hsa-miR-193a-3p
hsa-miR-1323 hsa-miR-1255a hsa-miR-6856-5p hsa-miR-30e-3p hsa-miR-6828-5p hsa-miR-484 hsa-miR-513c-3p hsa-miR-3166 hsa-miR-4280 hsa-miR-3127-5p hsa-miR-4654 hsa-miR-6799-5p hsa-miR-6790-5p hsa-miR-3150b-3p hsa-miR-503-3p hsa-miR-106a-5p hsa-miR-202-3p hsa-miR-375-3p hsa-miR-30a-3p hsa-miR-519d-3p hsa-miR-1273h-5p hsa-miR-4318 hsa-miR-6511a-5p hsa-miR-513a-3p hsa-miR-6756-5p
hsa-miR-940 hsa-miR-378a-3p hsa-miR-1229-5p hsa-miR-934 hsa-miR-6769a-3p hsa-miR-541-3p hsa-miR-651-3p hsa-miR-6129 hsa-miR-4768-3p hsa-miR-548t-3p hsa-miR-30a-5p
